Curated Gene Ontology annotations of one organism
Evidence codes: ISS sequence or structural similarity

mitochondrial inner membrane (cellular component, GO:0005743)
- MT-CYB (Cytochrome b): located in, ISS

Organism: Apomys gracilirostris
